Organism: Mus musculus
Source: MSigDB 2026.2.Mm, GO biological process

Members (341):
Slc12a2, Tnip2, Jak2, Prkce, Axl, Ptafr, Klrk1, Oprk1, Gbp5, Txnip, Mir181a-2, Smc1a, Nr2c2, Esr2, Cx3cl1, Arid5a, Mir15a, Irak1, Mir409, Star, Eme1, Il36rn, Mir30b, Irak3, Spon2,
Xbp1, Gsk3b, Ptpn11, Zfp36, Il36g, Mir486, Bcr, Clec7a, Il12b, Ticam1, Prkca, Ppard, Mir202, Tbxa2r, Trib1, Ifng, Cd200, Tut4, Sbno2, Mir125a, Tifab, Cd6, Pycard, Ccl2, Mir139,
Cxcl3, Ephb2, Scarb1, Abl1, Mir181b-2, Camp, Zmpste24, Cxcl15, Pde4b, Mir182, Mir342, Tlr2, Mir467d, Hspa5, Hmgb1, Cxcl10, Malt1, Nfkbia, Defa2, Gbp2, Mir146, Notch1, Cx3cr1, Rara, Tnf,
Casp7, Mir484, Ccl28, Cd68, Mir383, Mir107, Prpf8, Mir26b, Ptpn22, Pf4, Igtp, Irak4, Mmp8, Mir672, Mir10a, Mir23b, Cd86, Il18, Ppm1e, Lcn2, Fbh1, Gm45837, Mir98, Ccr5, Nr1h3,
Syk, Hmgb2, Upf1, Nr1h4, Il12a, Havcr2, Gbp6, Tnfaip3, Pxn, Zc3h12a, Cxcl13, Mir494, Tlr1, Adamts13, Tspo, Mir26a-2, Cdk4, Mir224, Tnfrsf1a, Trim5, Mir350, Cdk19, Cfh, Il1a, Il1f10,
Mir381, Acod1, Fcgr2b, Rbm14, Map2k7, Nfkbib, Trim30a, Mir210, Mir155, Chmp5, Slc7a5, Mir24-1, Trim41, Mapk1, Lilrb4a, Tlr9, Mapk8, Cactin, Irak2, Pde4d, Nod2, Mir7-1, Mapk3, Mir30c-1, Nos3,
Tnfsf4, Plscr1, Tnip3, Mir24-2, Slx4, Cd180, Hsp90aa1, Casp1, Ddit3, Irgm1, Ahr, Mir501, Prdm1, Cd36, Cmpk2, Cd55, Il36b, Cyrib, Il10, Abca1, Mir199a-2, Ncl, Gch1, Ppp1r15b, Btk,
Defb25, Nfkbil1, Mir293, Cxcl5, Mir217, Wnt5a, Gbp3, Notch2, Mir511, Mir27a, Bcl2l11, Cd84, Tigar, Cd55b, Cebpe, Akap8, Tmco1, Tirap, Igfbpl1, Gata1, Defa3, Rhoa, Nr1d1, Mir147, Ogt,
Rela, Bcl10, Mir140, Mir194-1, Irgm2, Sirpa, Epsti1, Mir431, Mir30c-2, Cd300lb, Defb21, Cebpb, Git1, Capn2, Mir181c, Gstp1, Ghsr, Tnfrsf1b, Hadhb, Mef2c, Mir16-2, Ctsg, Vim, Efnb2, Mir194-2,
Ly96, Ccdc47, Mir323, Plscr4, Cxcl9, Ly86, Serpine1, Scimp, Ptpn6, Mir200c, Mir30d, Pdcd4, Fcgr4, Litaf, Mir223, Nr1i2, Ltf, Stat1, Pabpn1, Mir205, Tnip1, Prdx2, Mir7b, Nfkbiz, Ins2,
Ticam2, Ldoc1, Ass1, Cda, Adam9, Ankrd1, Cr2, Tlr4, Klrh1, Nuggc, Dab2ip, Plscr3, Cd14, Mir199a-1, Il1b, Nfkb1, Cd80, Mir29b-1, Trem2, Myd88, Stap1, Il36a, Eif2ak3, B2m, Mir193a,
Mir150, Cxcl2, Sash1, Plscr2, Ripk2, Mapk14, Trim30d, Shpk, Bmp6, Akt1, Ednrb, Lbp, Plaa, Gsk3a, Trim12c, Irf3, Cdc73, Atg10, Traf6, Mirlet7a-2, Mir181a-1, Hmgcs2, Tlr6, Plcg2, Cxcl16,
Mus81, Sgms1, Mir29b-2, Mir29a, Mir425, Mir184, Nos2, Ccl27a, Bpi, Spi1, Il6, Map2k3, Wfs1, Mir433, Mrc1, Trp53, Gfi1, Mir345, Mif, Paf1, Ctr9, Mtdh, Selenos, Gbp10, Irf5,
Nlrp3, Bid, Mir142, Mir26a-1, Fzd5, Lyn, Gbp2b, Mir7-2, Trim30c, Irf8, Kmo, Mir146b, Mir598, Mir500, Aicda, Mirlet7g

Set: GOBP_CELLULAR_RESPONSE_TO_BIOTIC_STIMULUS
cellular response to biotic stimulus
Exact source: GO:0071216
